Organism: Sus scrofa
Source: Gene Ontology annotations
Aspect: cellular component
Evidence codes: IBA biological aspect of ancestor; IEA electronic annotation

Genes annotated directly (5):
- SNAPC1 (small nuclear RNA activating complex polypeptide 1): part of, IBA; IEA
- SNAPC2 (small nuclear RNA activating complex polypeptide 2): part of, IEA
- SNAPC3 (small nuclear RNA activating complex polypeptide 3): part of, IBA; IEA
- SNAPC4 (small nuclear RNA activating complex polypeptide 4): part of, IBA; IEA
- SNAPC5 (small nuclear RNA activating complex polypeptide 5): part of, IEA

GO term: snRNA-activating protein complex
A protein complex that recognizes the proximal sequence element of RNA polymerase II and III snRNA promoters.
Identifier: GO:0019185
Synonyms: SNAPc
Parent terms: is a transcription regulator complex
